Notophthalmus viridescens: curated Gene Ontology annotations
Source: UniProt-GOA
Evidence codes: ISS sequence or structural similarity

GTPase activity (molecular function, GO:0003924)
- Q91060 (Tubulin alpha chain): enables, ISS

O-fucosylpeptide 3-beta-N-acetylglucosaminyltransferase activity (molecular function, GO:0033829)
- RFNG (Beta-1,3-N-acetylglucosaminyltransferase radical fringe): enables, ISS

S100 protein binding (molecular function, GO:0044548)
- fgf1 (Fibroblast growth factor 1): enables, ISS

fibroblast growth factor receptor binding (molecular function, GO:0005104)
- fgf1: enables, ISS

growth factor activity (molecular function, GO:0008083)
- fgf1: enables, ISS

heparin binding (molecular function, GO:0008201)
- fgf1: enables, ISS

integrin binding (molecular function, GO:0005178)
- fgf1: enables, ISS

cytosol (cellular component, GO:0005829)
- fgf1: located in, ISS

extracellular region (cellular component, GO:0005576)
- fgf1: located in, ISS

branch elongation involved in ureteric bud branching (biological process, GO:0060681)
- fgf1: involved in, ISS

fibroblast growth factor receptor signaling pathway (biological process, GO:0008543)
- fgf1: involved in, ISS

mesonephric epithelium development (biological process, GO:0072163)
- fgf1: involved in, ISS

positive regulation of angiogenesis (biological process, GO:0045766)
- fgf1: involved in, ISS

positive regulation of cell division (biological process, GO:0051781)
- fgf1: involved in, ISS

positive regulation of cell migration (biological process, GO:0030335)
- fgf1: involved in, ISS

positive regulation of cell population proliferation (biological process, GO:0008284)
- fgf1: involved in, ISS

positive regulation of cholesterol biosynthetic process (biological process, GO:0045542)
- fgf1: involved in, ISS

positive regulation of intracellular signal transduction (biological process, GO:1902533)
- fgf1: involved in, ISS

positive regulation of transcription by RNA polymerase II (biological process, GO:0045944)
- fgf1: involved in, ISS
